npp-7
Caenorhabditis elegans, WormEnrichr library GO Biological Process 2018

Set type: genes annotated to a Gene Ontology biological process

Genes (89):
- lpin-1 (LNS2/PITP domain-containing protein)
- lat-1 (Latrophilin-like protein 1)
- ama-1 (DNA-directed RNA polymerase II subunit RPB1)
- lin-35 (Retinoblastoma-like protein homolog lin-35)
- vab-1 (Ephrin receptor 1)
- nmy-2 (Myosin-11)
- lip-1 (Dual specificity protein phosphatase lip-1)
- cdc-48.2 (Transitional endoplasmic reticulum ATPase homolog 2)
- rnr-2 (Ribonucleoside-diphosphate reductase small chain)
- gpb-1 (Guanine nucleotide-binding protein subunit beta-1;WD_REPEATS_REGION domain-containing protein)
- ceh-13 (Homeobox protein ceh-13)
- gld-2 (Poly(A) RNA polymerase gld-2;polynucleotide adenylyltransferase)
- rad-51 (DNA repair protein RAD51 homolog)
- unc-60 (Actin-depolymerizing factor 2)
- taf-9 (Transcription initiation factor TFIID subunit 9)
- tni-4 (Troponin I 4)
- mdf-2 (HORMA domain-containing protein;Mitotic spindle assembly checkpoint protein MAD2A)
- lmn-1 (Lamin-1)
- zoo-1 (Tight junction protein ZO-1)
- lin-32 (Protein lin-32)
- ima-3 (Importin subunit alpha-3)
- npp-4 (Nucleoporin p58/p45)
- unc-51 (Serine/threonine-protein kinase unc-51)
- meg-3 (uncharacterized protein)
- taf-2 (Transcription initiation factor TFIID subunit 2)
- npp-8 (Nucleoporin Nup133/Nup155-like C-terminal domain-containing protein;Nucleoporin Nup133/Nup155-like N-terminal domain-containing protein;Nucleoporin_N domain-containing protein)
- efn-4 (Ephrin-4)
- pal-1 (Homeobox protein pal-1)
- npp-20 (Protein SEC13 homolog)
- dab-1 (PID domain-containing protein)
- let-49 (Mediator of RNA polymerase II transcription subunit 7)
- npl-4.2 (Nuclear protein localization protein 4 homolog 2)
- nhr-31 (Nuclear hormone receptor family member nhr-31)
- hmr-1 (Cadherin-related hmr-1)
- taf-10 (Transcription initiation factor TFIID subunit 10)
- taf-1 (Bromo domain-containing protein;Transcription initiation factor TFIID subunit 1)
- unc-130 (Forkhead box protein unc-130)
- kca-1 (Kinesin Cargo Adaptor)
- mbk-2 (Dual specificity tyrosine-phosphorylation-regulated kinase mbk-2)
- scc-2 (Nipped-B-like protein scc-2)
- sun-1 (Sun domain-containing protein 1)
- imb-1 (Importin N-terminal domain-containing protein)
- alg-1 (Protein argonaute-1)
- rol-3 (Protein roller-3)
- let-502 (Rho-associated protein kinase let-502)
- sys-1 (Beta-catenin homolog sys-1)
- grd-5 (Ground-like domain-containing protein)
- smi-1 (Gem-associated protein 2)
- nlp-2 (Neuropeptide-Like Protein)
- ima-2 (Importin subunit alpha-2)
- mdt-15 (Mediator of RNA polymerase II transcription subunit 15)
- rgs-10 (Regulator of G-protein signaling rgs-10)
- tofu-6 (Embryonic developmental protein tofu-6)
- pkc-3 (Protein kinase C-like 3)
- npp-9 (Nuclear Pore complex Protein)
- cmd-1 (Calmodulin;EF-hand domain-containing protein)
- gei-17 (E3 SUMO-protein ligase gei-17)
- ooc-3 (Chloride channel CLIC-like protein 1)
- egl-45 (Eukaryotic translation initiation factor 3 subunit A)
- spk-1 (Serine/threonine-protein kinase spk-1)
- pat-4 (Integrin-linked protein kinase homolog pat-4)
- polh-1 (DNA polymerase eta)
- unc-52 (Basement membrane proteoglycan;Basement membrane-specific heparan sulfate proteoglycan core protein;Ig-like domain-containing protein)
- tlf-1 (TATA box-binding protein-like 1)
- atl-1 (Serine/threonine-protein kinase ATR;non-specific serine/threonine protein kinase)
- gale-1 (UDP-glucose 4-epimerase)
- ajm-1 (Apical junction molecule;Apical junction molecule ajm-1)
- mdf-1 (uncharacterized protein)
- vha-17 (V-type proton ATPase subunit e)
- alg-2 (Protein argonaute-1)
- zif-1 (Zinc finger-interacting factor 1)
- xnp-1 (Transcriptional regulator ATRX homolog)
- npp-19 (Nucleoporin NUP35)
- gld-3 (Defective in germ line development protein 3)
- dpy-18 (Prolyl 4-hydroxylase subunit alpha-1)
- unc-32 (V-type proton ATPase 116 kDa subunit a 1)
- mei-2 (Meiotic spindle formation protein 2)
- baf-1 (Barrier-to-autointegration factor 1)
- emb-9 (Collagen alpha-1(IV) chain)
- taf-4 (Transcription initiation factor TFIID subunit 4)
- mex-1 (C3H1-type domain-containing protein)
- npp-13 (Nuclear pore protein)
- skr-10 (Skp1-related protein)
- him-1 (Structural maintenance of chromosomes protein 1)
- bub-3 (Mitotic checkpoint protein bub-3)
- cpz-1 (Cathepsin Z-1)
- unc-45 (UNC-45/Cro1/She4 central domain-containing protein)
- sax-7 (Fibronectin type-III domain-containing protein;Neuroglian)
- cdc-48.1 (Transitional endoplasmic reticulum ATPase homolog 1)
